# Gastrointestinal stromal tumor

Organism: Homo sapiens
Source: Orphanet rare diseases and associated genes

Gastrointestinal stromal tumor (GIST) is the most common mesenchymal neoplasm of the gastrointestinal (GI) tract, typically presenting in adults over the age of 40 (mean age 63), and only rarely in children, in various regions of the GI tract, most commonly the stomach or small intestine but also less commonly in the esophagus, appendix, rectum and colon. GISTs can be asymptomatic or present with various non-specific signs, depending on the location and size of tumor, such as loss of appetite, anemia, weight loss, fatigue, abdominal discomfort or fullness, nausea, vomiting, as well as an abdominal mass, blood in stool, and intestinal obstruction. GISTs can also be seen in familial syndromes such as Carney triad and neurofibromatosis type 1.

Associated genes (5):
- SDHB (succinate dehydrogenase complex iron sulfur subunit B): candidate gene tested, (not yet assessed) PMID:21173220
- KIT (KIT proto-oncogene, receptor tyrosine kinase): disease-causing somatic mutation(s), PMID:23730622 | disease-causing germline mutation(s) (gain of function), PMID:11073817
- PDGFRA (platelet derived growth factor receptor alpha): disease-causing germline mutation(s), PMID:33737510 | disease-causing somatic mutation(s), PMID:23730622
- SDHC (succinate dehydrogenase complex subunit C): candidate gene tested, (not yet assessed) PMID:21173220
- SDHA (succinate dehydrogenase complex flavoprotein subunit A): disease-causing germline mutation(s) (loss of function), PMID:23730622 PMID:23282968 PMID:21505157

Identifier: ORPHA:44890
Parent terms: is a Mesenchymal tumor of small intestine; is a Genetic digestive tract tumor
